# MP:0003628 abnormal leukocyte adhesion

Organism: Mus musculus
Source: Enrichr library MGI Mammalian Phenotype 2017
Set type: genes associated with a phenotype

Genes (38):
- Capn1 (calpain 1)
- Adora2b (adenosine A2b receptor)
- Ccr2 (C-C motif chemokine receptor 2)
- Aoc3 (amine oxidase, copper containing 3)
- Cd44 (CD44 antigen)
- Pilra (paired immunoglobin-like type 2 receptor alpha)
- Cxcl13 (C-X-C motif chemokine ligand 13)
- Thbd (thrombomodulin)
- F3 (coagulation factor III, tissue factor)
- Cttn (cortactin)
- Ninj1 (ninjurin 1)
- Rap1a (Rap1a member of RAS oncogene family)
- Ccr1 (C-C motif chemokine receptor 1)
- Ltb4r1 (leukotriene B4 receptor 1)
- Chst4 (carbohydrate sulfotransferase 4)
- Selplg (selectin, platelet (p-selectin) ligand)
- Sell (selectin, lymphocyte)
- Edil3 (EGF-like repeats and discoidin I-like domains 3)
- Nfe2l2 (nuclear factor, erythroid derived 2, like 2)
- Ccr5 (C-C motif chemokine receptor 5)
- Itgb7 (integrin beta 7)
- Icam1 (intercellular adhesion molecule 1)
- Stk4 (serine/threonine kinase 4)
- Itgam (integrin alpha M)
- Sele (selectin, endothelial cell)
- Itgal (integrin alpha L)
- Fut7 (fucosyltransferase 7)
- Rock1 (Rho-associated coiled-coil containing protein kinase 1)
- Itgb2 (integrin beta 2)
- Cd40lg (CD40 ligand)
- Fyb1 (FYN binding protein 1)
- Vim (vimentin)
- Itga4 (integrin alpha 4)
- Nos1 (nitric oxide synthase 1, neuronal)
- Gnai2 (G protein subunit alpha i2)
- Fas (Fas cell surface death receptor)
- Slc35c1 (solute carrier family 35, member C1)
- Glg1 (golgi apparatus protein 1)
